# Cerebral ventricle cancer

Organism: Homo sapiens
Source: Enrichr library Rare Diseases AutoRIF ARCHS4 Predictions
Set type: genes associated with a disease
Resource: https://amp.pharm.mssm.edu/geneshot/

Genes (200):
SCAF1, SBF1, ACAP3, PSMD3, STRN4, F11, ALB, PLEKHM2, C8A, GTF2IP4, SLC39A7, LRP5, F2, LONP1, SCRIB, AFM, ILF3, PTPRS, ANAPC2, GTF2I, AKT1, GANAB, SLC38A3, DDB1, SLC4A2,
PRRC2B, DAB2IP, SMG5, C2orf72, FAM168B, SURF4, FAM168A, HS6ST1, APOC4-APOC2, CEP170B, ERF, CPB2, DCTN1, RUSF1, DGCR2, GPT2, BAG6, TMEM63B, NOMO1, APH1A, HNRNPL, TNPO2, MTSS2, KIF1C, PAH,
INTS1, PPP6R2, DVL3, PRODH2, FGL1, HCFC1, UBQLN4, BTBD2, RTKN, HUWE1, F9, PTBP1, SERPIND1, DYNC1H1, UBA1, CARM1, HPN, PRPF19, SPTBN1, UPF1, AMBP, TTYH3, SDF4, APOA5, MLEC,
ATRN, GNB1, PLCG1, MEGF8, ZNF768, SLC39A14, NOP9, ITIH4, KDM5C, CYP2C8, SENP3, FBXL19, GCN1, ALDH4A1, P4HB, C8B, HPX, PLG, FGA, GJB1, VAV2, CLIP2, USP5, LARP1, PROC,
PTPA, SREBF2, GTF3C1, CERS2, VTN, KLC2, PRPF8, ITM2C, NELFB, CTNND1, MAT1A, ZC3H7B, HDLBP, NCOR2, FGG, AGT, GPR107, MAOB, ATXN7L3, CDK16, PCYT2, APP, NACC2, PC, NACC1,
ANKRD52, SEC61A1, CLUH, CLPTM1, ITIH3, SPTAN1, RRBP1, C4B, MPRIP, ZNF664, HIRA, F7, ARHGAP35, NFE2L1, ABL1, CDC42BPB, BSG, HPR, ORM2, AP3D1, ARHGEF10L, FGB, EPHX1, CTNNA1, EIF4G1,
DDR1, MBL2, PRRC2A, SERPINF2, U2AF2, KHSRP, ASGR2, RAD23B, MST1, GRINA, ITIH1, MAP4, HNRNPUL1, TJP2, DAG1, NDST1, NEURL4, TBC1D9B, NOMO2, BLTP2, PDIA4, LRP3, APOC1, SUPT6H, ATXN2L,
GLUD1, CENPB, PLXNB1, FADS2, ORM1, MOGS, C4A, PTPN11, CCAR2, MINK1, TF, NUCB1, POR, TAOK2, MGAT4B, SLC2A2, PHRF1, FTCD, ATN1, CIC, LSS, PTMS, TRIM28, APOH, TM9SF4
